# ZBED6 (zinc finger BED-type containing 6)

Organism: Homo sapiens
Source: ChEA3 tissue library, circulatory
Content: genes co-expressed with the factor in samples of this tissue

Co-expressed genes (300):
ZDBF2 KDM5A MIB1 BIRC6 ERCC6L2 ZNF148 ZNF451 SETX DENND4C TTC21B UBR5 PTPN4 GAPVD1 RLIM LTN1 CACUL1 ARFGEF1 RLF USP9X ZNF460 RNF169 SBF2 ZC3H11A FRYL DMXL1
MED13 ZZZ3 UBR2 SBNO1 PRKD3 HECTD1 CHD6 PRR14L FNDC3B ZBTB11 PIKFYVE TAOK1 CEP350 BTAF1 RANBP2 HERC1 ZNF417 BLTP1 MAN1A2 RIF1 SLC60A2 MACF1 HELZ XRN1 CDK13
USP34 B3GALNT2 PPP4R2 ZBTB1 RP11-274B21.1 TULP4 ACOX1 SPTBN1 ERBIN DOP1A TOGARAM1 CPLANE1 ZMYM2 LRIG2 MORC3 SP3 PPP6R3 KRT18P57 PANK3 VPS13C ZNF510 ZNF160 DST CRYBG3 MLH3
APPBP2 RP11-252A24.2 TASOR TRIM33 SMAD4 ANKRD36 HMBOX1 ZYG11B PHF3 SLC25A39P1 ZNF189 ZNF426 RAPGEF6 UBR1 RNF217 NIN ZNF292 USP37 DUTP7 CEP295 BNIP2 AKT3 AGTPBP1 DENND4A RP11-5N19.3
ZNF805 LRP6 ZNF124 ARID2 EDRF1 ARL5A PALS2 RC3H2 RICTOR ZNF236 UBE2CP1 PPP1R12A ATAD2B SPG11 CHD9 TRAPPC8 VCPIP1 ZNF555 RP11-214J9.1 TAS2R50 RHOT1 RP11-673D15.8 WDFY3 DYRK1A NPHP3
FBXO38 TNKS ARHGEF12 ATP6V0E1P1 ANKRD36C ZNF654 BRWD1 RP11-160A9.3 TTBK2 VPS13A HAPSTR1 FBXL4 WDR89 RIC1 INVS CSNK1A1 ATF2 RP11-475E11.2 ZNF407 USP24 PHF20L1 PCNX1 TRIP12 RCVRN PCM1
PTAR1 SNX13 APPL1 KIDINS220 ANGEL2 FEM1B BBX TCP11L2 DPRXP1 REST FABP7P1 KRT18P31 PIK3CA CEP192 RP11-406H23.5 APC ZFP30 RP11-311B14.1 TYRO3P ZNF776 RAP2A LRBA ELF2 NBEAL1 CAND1
INSL6 PLEKHA8 POFUT3 MYO9A CTB-20D2.1 NPAT TAS2R31 ZNF638 RAB3GAP2 REV1 ERVFRD-1 RP11-767L7.2 RP11-631M21.7 MAPK6P3 FTH1P24 CTD-2381F24.1 FBXL3 ZNF765 PJA2 ZNF644 AC121251.1 GOLGB1 ZBTB41 WDR7 ATE1
RUFY3 RP11-320P11.1 UBXN7 TAF1 SMG1P6 GPATCH2L DDX6 ZRANB1 DICER1 RP11-201O14.1 ANKRD36B SMG1P5 RBSN RPL13P4 POLK KIF27 RBM15 MED13L RAB11FIP1P1 ATR ZNF75D ANKRD26 CCNT1 ACAP2 MPDZ
RPS20P15 KLF12 AC006355.3 RP11-176H8.1 TBCK CLASP1 RPL17P17 MAGI3 UBE3A TRAPPC11 ATP11B SOCS6 SMAD5 EBLN2 CEP97 TRIP11 AFG2A PPP1R26P1 ANKRD17 EGLN1 DIAPH2 UBA6 CLASP2 TBL1XR1 DCP2
ZNF264 ZFYVE16 CPD CTDSPL2 KMT2C FER VPS13D RP11-635N19.2 OXR1 ZNF619 ARHGAP12 CHM KDM6A RBM27 RP11-445J14.1 POLHP1 PSMD10P1 ALMS1 SAMD8 LMBR1 GIGYF2 MED23 CTC-527H23.1 UTRN ZNF808
LIN7C USP33 ZFX EDDM3CP NBAS RP11-293A21.2 NEK4 BDP1 RPS3P2 ATG2B CTD-2245F17.3 SMG1P3 TMEM14EP RGPD5 BLACE TAS2R46 TAS2R43 TBC1D12 RP11-123C21.3 DNAJB14 RP11-956A19.1 CREB1 MAPK8 MKRN5P RP11-674I16.1
